embryonic/larval dorsal trunk
Drosophila melanogaster, FlyBase phenotype annotations (phenotypic class, or the anatomical structure affected)

Genes whose perturbation gives this phenotype (1):
- kkv (krotzkopf verkehrt): kkv<unspecified> PMID:16139230
